Myocardial Failure
Homo sapiens, DisGeNET, curated associations

UMLS: C1959583
Class: Disease or Syndrome

Associated genes (110):
- IL6 (interleukin 6): score 0.31; CTD; 2 papers
- ACACA (acetyl-CoA carboxylase alpha): score 0.30; CTD; 1 papers
- ACADS (acyl-CoA dehydrogenase short chain): score 0.30; CTD; 1 papers
- ACLY (ATP citrate lyase): score 0.30; CTD; 1 papers
- ADRA2C (adrenoceptor alpha 2C): score 0.30; CTD; 1 papers
- ADRB1 (adrenoceptor beta 1): score 0.30; CTD; 5 papers
- ADRB3 (adrenoceptor beta 3): score 0.30; CTD; 2 papers
- GRK2 (G protein-coupled receptor kinase 2): score 0.30; CTD; 1 papers
- AGT (angiotensinogen): score 0.30; CTD; 3 papers
- AGTR1 (angiotensin II receptor type 1): score 0.30; CTD; 3 papers
- ALB (albumin): score 0.30; CTD; 1 papers
- APCS (amyloid P component, serum): score 0.30; CTD; 1 papers
- APOC1 (apolipoprotein C1): score 0.30; CTD; 1 papers
- ATP1A3 (ATPase Na+/K+ transporting subunit alpha 3): score 0.30; CTD; 1 papers
- ATP2A1 (ATPase sarcoplasmic/endoplasmic reticulum Ca2+ transporting 1): score 0.30; CTD; 1 papers
- ATP2A2 (ATPase sarcoplasmic/endoplasmic reticulum Ca2+ transporting 2): score 0.30; CTD; 1 papers
- AVP (arginine vasopressin): score 0.30; CTD; 1 papers
- AVPR2 (arginine vasopressin receptor 2): score 0.30; CTD; 1 papers
- CAT (catalase): score 0.30; CTD; 1 papers
- CIDEA (cell death inducing DFFA like effector a): score 0.30; CTD; 1 papers
- CRP (C-reactive protein): score 0.30; CTD; 1 papers
- CS (citrate synthase): score 0.30; CTD; 1 papers
- CSF2 (colony stimulating factor 2): score 0.30; CTD; 1 papers
- CSF3 (colony stimulating factor 3): score 0.30; CTD; 1 papers
- CCN2 (cellular communication network factor 2): score 0.30; CTD; 1 papers
- CYBB (cytochrome b-245 beta chain): score 0.30; CTD; 1 papers
- ACE (angiotensin I converting enzyme): score 0.30; CTD; 1 papers
- CFD (complement factor D): score 0.30; CTD; 1 papers
- EDN1 (endothelin 1): score 0.30; CTD; 7 papers
- EDNRA (endothelin receptor type A): score 0.30; CTD; 1 papers
- EDNRB (endothelin receptor type B): score 0.30; CTD; 1 papers
- EPHX2 (epoxide hydrolase 2): score 0.30; CTD; 1 papers
- FASN (fatty acid synthase): score 0.30; CTD; 1 papers
- GATM (glycine amidinotransferase): score 0.30; CTD; 1 papers
- GCG (glucagon): score 0.30; CTD; 1 papers
- MSTN (myostatin): score 0.30; CTD; 1 papers
- GPX4 (glutathione peroxidase 4): score 0.30; CTD; 1 papers
- CXCL2 (C-X-C motif chemokine ligand 2): score 0.30; CTD; 1 papers
- GSK3B (glycogen synthase kinase 3 beta): score 0.30; CTD; 1 papers
- NRG1 (neuregulin 1): score 0.30; CTD; 1 papers
- HIF1A (hypoxia inducible factor 1 subunit alpha): score 0.30; CTD; 1 papers
- HMOX1 (heme oxygenase 1): score 0.30; CTD; 1 papers
- HSPB1 (heat shock protein family B (small) member 1): score 0.30; CTD; 1 papers
- HTR2B (5-hydroxytryptamine receptor 2B): score 0.30; CTD; 1 papers
- IFNG (interferon gamma): score 0.30; CTD; 2 papers
- IL1B (interleukin 1 beta): score 0.30; CTD; 1 papers
- CXCL8 (C-X-C motif chemokine ligand 8): score 0.30; CTD; 1 papers
- INS (insulin): score 0.30; CTD; 1 papers
- ITGB1 (integrin subunit beta 1): score 0.30; CTD; 1 papers
- NR3C2 (nuclear receptor subfamily 3 group C member 2): score 0.30; CTD; 2 papers
- NFE2L2 (NFE2 like bZIP transcription factor 2): score 0.30; CTD; 1 papers
- NOS2 (nitric oxide synthase 2): score 0.30; CTD; 1 papers
- NOS3 (nitric oxide synthase 3): score 0.30; CTD; 2 papers
- NPPA (natriuretic peptide A): score 0.30; CTD; 4 papers
- NPPB (natriuretic peptide B): score 0.30; CTD; 13 papers
- NPR1 (natriuretic peptide receptor 1): score 0.30; CTD; 1 papers
- OLR1 (oxidized low density lipoprotein receptor 1): score 0.30; CTD; 1 papers
- PEBP1 (phosphatidylethanolamine binding protein 1): score 0.30; CTD; 1 papers
- SERPINE1 (serpin family E member 1): score 0.30; CTD; 1 papers
- PCK1 (phosphoenolpyruvate carboxykinase 1): score 0.30; CTD; 1 papers
- PDGFRA (platelet derived growth factor receptor alpha): score 0.30; CTD; 1 papers
- PDPK1 (3-phosphoinositide dependent protein kinase 1): score 0.30; CTD; 1 papers
- PIK3CG (phosphatidylinositol-4,5-bisphosphate 3-kinase catalytic subunit gamma): score 0.30; CTD; 1 papers
- PLAT (plasminogen activator, tissue type): score 0.30; CTD; 1 papers
- POMC (proopiomelanocortin): score 0.30; CTD; 2 papers
- PON1 (paraoxonase 1): score 0.30; CTD; 1 papers
- PPARG (peroxisome proliferator activated receptor gamma): score 0.30; CTD; 1 papers
- PPP1R1A (protein phosphatase 1 regulatory inhibitor subunit 1A): score 0.30; CTD; 1 papers
- PRKAR2B (protein kinase cAMP-dependent type II regulatory subunit beta): score 0.30; CTD; 1 papers
- MAP2K7 (mitogen-activated protein kinase kinase 7): score 0.30; CTD; 1 papers
- PRL (prolactin): score 0.30; CTD; 1 papers
- PTH (parathyroid hormone): score 0.30; CTD; 1 papers
- PTGS1 (prostaglandin-endoperoxide synthase 1): score 0.30; CTD; 1 papers
- PTGS2 (prostaglandin-endoperoxide synthase 2): score 0.30; CTD; 1 papers
- RAC1 (Rac family small GTPase 1): score 0.30; CTD; 1 papers
- RBP4 (retinol binding protein 4): score 0.30; CTD; 1 papers
- REN (renin): score 0.30; CTD; 3 papers
- CCL2 (C-C motif chemokine ligand 2): score 0.30; CTD; 1 papers
- SLC9A1 (solute carrier family 9 member A1): score 0.30; CTD; 1 papers
- SOD1 (superoxide dismutase 1): score 0.30; CTD; 1 papers
- SOD2 (superoxide dismutase 2): score 0.30; CTD; 5 papers
- SOD3 (superoxide dismutase 3): score 0.30; CTD; 1 papers
- SOX4 (SRY-box transcription factor 4): score 0.30; CTD; 1 papers
- TLR2 (toll like receptor 2): score 0.30; CTD; 1 papers
- TNF (tumor necrosis factor): score 0.30; CTD; 5 papers
- TNFRSF1A (TNF receptor superfamily member 1A): score 0.30; CTD; 1 papers
- TNNT2 (troponin T2, cardiac type): score 0.30; CTD; 2 papers
- UCP1 (uncoupling protein 1): score 0.30; CTD; 1 papers
- VEGFA (vascular endothelial growth factor A): score 0.30; CTD; 2 papers
- VWF (von Willebrand factor): score 0.30; CTD; 1 papers
- XDH (xanthine dehydrogenase): score 0.30; CTD; 1 papers
- NRIP1 (nuclear receptor interacting protein 1): score 0.30; CTD; 1 papers
- ADIPOQ (adiponectin, C1Q and collagen domain containing): score 0.30; CTD; 2 papers
- HAND2 (heart and neural crest derivatives expressed 2): score 0.30; CTD; 1 papers
- ROCK2 (Rho associated coiled-coil containing protein kinase 2): score 0.30; CTD; 1 papers
- GDF15 (growth differentiation factor 15): score 0.30; CTD; 1 papers
- FBLN5 (fibulin 5): score 0.30; CTD; 1 papers
- PPARGC1A (PPARG coactivator 1 alpha): score 0.30; CTD; 2 papers
- DSTN (destrin, actin depolymerizing factor): score 0.30; CTD; 1 papers
- SIRT1 (sirtuin 1): score 0.30; CTD; 1 papers
- BAMBI (BMP and activin membrane bound inhibitor): score 0.30; CTD; 1 papers
- NOX1 (NADPH oxidase 1): score 0.30; CTD; 1 papers
- NOX4 (NADPH oxidase 4): score 0.30; CTD; 1 papers
- GHRL (ghrelin and obestatin prepropeptide): score 0.30; CTD; 1 papers
- RETN (resistin): score 0.30; CTD; 1 papers
- TBX20 (T-box transcription factor 20): score 0.30; CTD; 1 papers
- ELOVL6 (ELOVL fatty acid elongase 6): score 0.30; CTD; 1 papers
- FIP1L1 (factor interacting with PAPOLA and CPSF1): score 0.30; CTD; 1 papers
- KAT8 (lysine acetyltransferase 8): score 0.30; CTD; 1 papers
- UCN2 (urocortin 2): score 0.30; CTD; 1 papers
